Hypertrophy
Rattus norvegicus, Rat Genome Database disease ontology annotations

General increase in bulk of a part or organ due to CELL ENLARGEMENT and accumulation of FLUIDS AND SECRETIONS, not due to tumor formation, nor to an increase in the number of cells (HYPERPLASIA).

Identifier: DOID:9000040
Synonyms: Hypertrophies
Parent terms: is a Anatomical Pathological Conditions
Child terms with annotated genes: myostatin-related muscle hypertrophy (1); Splenomegaly (91); Cardiomegaly (721); Hepatomegaly (159)
Further genes annotated only to more specific terms: 898
Evidence codes: ISO sequence orthology

Genes annotated directly (19):
- Ager (advanced glycosylation end product-specific receptor): ISO from CTD PMID:19553346
- Agt (angiotensinogen): ISO from CTD PMID:12054679
- Ahr (aryl hydrocarbon receptor): ISO from CTD PMID:20961953
- Angpt1 (angiopoietin 1): ISO from CTD PMID:18502941
- Cdkn1a (cyclin-dependent kinase inhibitor 1A): ISO from CTD PMID:27652271
- Crem (cAMP responsive element modulator): ISO from CTD PMID:12791704
- Csf3 (colony stimulating factor 3): ISO from CTD PMID:18785976
- Edn1 (endothelin 1): ISO from CTD PMID:12791704
- F2 (coagulation factor II, thrombin): ISO from CTD PMID:26385185
- Igf2r (insulin-like growth factor 2 receptor): ISO from CTD PMID:39109785
- Mapk1 (mitogen activated protein kinase 1): ISO from CTD PMID:12237323
- Mapk3 (mitogen activated protein kinase 3): ISO from CTD PMID:12237323
- mt-Atp6 (ATP synthase 6, mitochondrial): ISO from CTD PMID:18273840
- mt-Co1 (cytochrome c oxidase I, mitochondrial): ISO from CTD PMID:20582486
- Npy (neuropeptide Y): ISO from CTD PMID:9812770
- Pten (phosphatase and tensin homolog): ISO from CTD PMID:19211884
- Rln1 (relaxin 1): ISO from CTD PMID:22028442
- Sirt1 (sirtuin 1): ISO from CTD PMID:23297412
- Trpc6 (transient receptor potential cation channel, subfamily C, member 6): ISO from CTD PMID:20177073
